KIZ (Homo sapiens): relations recorded in MSigDB transcription factor motif sets

KIZ has its expression controlled by BPTF; ETS2; FOXF2; GATA6; LEF1; MECOM; MEIS1; NR3C1; SRF; STAT5A; STAT6; TCF3.